Organism: Homo sapiens
Source: Harmonizome dataset TargetScan Predicted Conserved microRNA Targets
Set type: microRNA
Association: target gene-microRNA associations predicted using conserved miRNA seed sequences
Measurement: association by computational motif search

Genes (309):
ATXN3 ZNF536 FHAD1 TPR GLI2 TMEM68 TSPAN9 SYT11 ITGA10 USP27X SESN3 EML6 AFDN USO1 ARHGEF9 PPIL4 KLF13 PTEN MVB12A KCNB1 FOXO4 CHD7 FOXP1 PRSS54 RBX1
ZNF474 ATP8B1 TCF12 COL2A1 COQ10B VCPIP1 ZNF800 HEATR5A ARFGAP2 REPS2 AFF4 DIP2B RAB3A MID2 NCOA7 C6orf62 KCNMB3 TMEM50A SPTLC3 ANO5 FAM117A KATNAL1 MYRIP NPAS3 ECE1
CABLES1 CDC14B ZNF282 BAALC ITIH1 QSER1 C2CD5 C7 PEG3 AP3D1 PTPRG SVIL CCNE2 VTI1A OAZ2 NR3C1 IGBP1 PPM1F VAT1 RABGAP1 ZC3H14 SLC30A8 HNRNPA3 TPPP SEPHS1
RTN1 NRXN3 SNX13 AIMP1 HECTD2 ARHGEF28 DDHD1 UBQLN2 AGAP1 PRR15 RFFL NUP50 UGDH TAOK2 ACVR2B ATG2B KIAA1549 PRELID3B SPATA6 SEPSECS CYBRD1 GOLT1B MCFD2 MXD1 DBT
UHMK1 ATG12 HBEGF SESTD1 CIPC PPP2R1A MAGI2 SRGAP1 AR TGIF2 PDIK1L PORCN TMEM260 DBR1 CSMD1 UNC80 ANKH ZNF345 PRDM1 MTX3 MYLIP INTS6 MVB12B C12orf42 PIK3R5
BCAS4 TET2 CHST11 CYTH1 UPK1B SMURF1 PELI2 PIK3C2B EXPH5 ANO6 GRM1 CUL2 MMD PPIL1 UBE2W MEIS2 NR1D2 NEDD4L ARHGAP44 CYFIP2 ARL3 OR51E2 FAM8A1 RPL15 BTLA
NLN ANK1 ROBO2 PITX2 HDAC2 KLF6 PJA2 KHDRBS2 PDK4 PRKD1 SYT2 DLX1 KCNJ12 MTHFS CRK ST20-MTHFS ANKRD49 CORO1C STARD13 KANK4 NOVA1 GON7 FGFR1 KDM6A SSH1
MBOAT2 CALM1 RRAGD PPP3R1 STXBP4 CARM1 CHD1 SPTBN1 GLIS3 CDIN1 USP48 CPEB3 PCGF5 FBXO48 CDH22 SDK2 ZIC1 JADE1 SETD1B MBTD1 RYBP ATP13A3 SEC23IP SLC12A2 SHISA6
STX17 ZNF655 DGAT1 FZD4 JAG1 TSC1 SOX17 LARP4 CCNG2 ZYG11B NKX2-1 TUBD1 ARB2A PAX6 AKAP19 ZNF618 AKAP13 ERC1 KLHL29 XPR1 LONRF2 TBL1X ANKRD6 HAPSTR1 SRSF1
CSRNP3 ACADSB ACVR1C HOXC10 ZBTB18 UBN2 DNAAF9 TENM1 TTC28 EXOC5 NACC2 TMEM106B SMIM21 MDGA2 RAP1GDS1 ZMYM3 SERBP1 KLF3 BLOC1S5 RGS6 ZNF770 DDX3X SLC39A9 HNRNPC USH2A
BMF E2F3 ENAH NEUROG2 ARSB PACSIN1 GATAD2B HELZ KPNA6 NEXMIF CLDN16 RBBP4 RORA RNF144A GPR82 TOM1L2 ZNF831 ZBTB41 TSHZ2 ABI2 KIF3B TRIM2 BMPR2 MEF2D KLF12
NAA15 SBNO1 RAB6B CACNA2D2 NEGR1 QKI MGAT4A GOSR1 AGO4 PHC3 DSEL MTMR3 NFIA FRMPD4 FAXC TAL1 ZFHX3 PPP1CB DNAL1 BCL2 C1GALT1 MAF CACNG2 DGKE SPOPL
ELAPOR2 DNAJC6 NOTCH2NLA KCNN3 RAP2B RAG1 CBX5 DCC CNOT6L

Gene set: hsa-miR-514b-3p
Link: http://www.targetscan.org/cgi-bin/targetscan/vert_70/targetscan.cgi?mirg=hsa-miR-514b-3p
